# ACUGCAG

Organism: Rattus norvegicus
Source: miEAA, miRBase Seed family mature

microRNAs (1):
rno-miR-6321
